Organism: Homo sapiens
Source: Harmonizome dataset HMDB Metabolites of Enzymes
Set type: metabolite
Association: protein-metabolite associations by manual literature curation
Measurement: association by literature curation

Genes (26):
CES1, LPL, MOGAT3, PNPLA2, PNLIP, DGAT1, P4HB, PNPLA3, MTTP, PNLIPRP3, CEL, LIPC, LIPG, DGAT2, PNLIPRP2, PLB1, LIPF, MGLL, PLIN4, PNPLA4, MOGAT1, MOGAT2, PNLIPRP1, GPAT3, APOC2,
LIPE

Gene list: TG(18:3(9Z,12Z,15Z)/18:1(9Z)/20:5(5Z,8Z,11Z,14Z,17Z))[iso6]
Link: http://www.hmdb.ca/metabolites/HMDB10504
